# congenital diarrhea 6

Organism: Drosophila melanogaster
Source: Alliance of Genome Resources disease annotations
Evidence codes: IEA electronic annotation

A congenital diarrhea characterized by mild, early-onset chronic diarrhea that has material basis in heterozygous mutation in the GUCY2C gene on chromosome 12p12.

Associated genes (5):
- CG10738 (uncharacterized protein): implicated via orthology, IEA based on GUCY2C (Hsa)
- CG33958 (uncharacterized protein): implicated via orthology, IEA based on GUCY2C (Hsa)
- CG42637 (uncharacterized protein): implicated via orthology, IEA based on GUCY2C (Hsa)
- Gyc32E (Guanylyl cyclase at 32E): implicated via orthology, IEA based on GUCY2C (Hsa)
- Gyc76C (Guanylyl cyclase at 76C): implicated via orthology, IEA based on GUCY2C (Hsa)

Identifier: DOID:0060780
Synonyms: chronic diarrhea due to guanylate cyclase 2C overactivity; chronic diarrhoea due to guanylate cyclase 2C overactivity; congenital diarrhoea 6; DIAR6; diarrhea 6
Parent terms: is a autosomal dominant disease; is a congenital diarrhea
